microRNA set: negative regulation of the force of heart contraction by chemical signal (GO:0003108)
Species: Mus musculus
Database: miEAA, GO Annotations indirect mature

microRNAs (3):
mmu-miR-7b-5p mmu-miR-34b-5p mmu-miR-425-5p
